PD119453
Homo sapiens, Probes & Drugs

Targets (4):
- LIPC (lipase C, hepatic type): biochemical pActivity 4.82
- BCHE (butyrylcholinesterase): biochemical pActivity 6.04
- ACHE (acetylcholinesterase (Yt blood group)): biochemical pActivity 6.12
- LIPE (lipase E, hormone sensitive type): biochemical pActivity 5.96
